Organism: Mus musculus
Source: MSigDB 2026.2.Mm, GO biological process

Members (16):
- Abcc1 (ATP-binding cassette, sub-family C member 1)
- Abcc2 (ATP-binding cassette, sub-family C member 2)
- Abcc4 (ATP-binding cassette, sub-family C member 4)
- Abcc5 (ATP-binding cassette, sub-family C member 5)
- Abcg2 (ATP binding cassette subfamily G member 2 (Junior blood group))
- Afg3l2 (AFG3-like AAA ATPase 2)
- Gja1 (gap junction protein, alpha 1)
- Mgst1 (microsomal glutathione S-transferase 1)
- Nherf1 (NHERF family PDZ scaffold protein 1)
- Slc13a3 (solute carrier family 13 (sodium-dependent dicarboxylate transporter), member 3)
- Slc15a1 (solute carrier family 15 (oligopeptide transporter), member 1)
- Slc15a2 (solute carrier family 15 (H+/peptide transporter), member 2)
- Slc22a8 (solute carrier family 22 (organic anion transporter), member 8)
- Slc25a39 (solute carrier family 25, member 39)
- Slc25a40 (solute carrier family 25, member 40)
- Slc7a11 (solute carrier family 7 (cationic amino acid transporter, y+ system), member 11)

Gene set: GOBP_TRIPEPTIDE_TRANSPORT
tripeptide transport
Exact source: GO:0042939
